# Amino sugar and nucleotide sugar metabolism

Organism: Saccharomyces cerevisiae
Source: YeastEnrichr library KEGG 2019
Set type: genes taking part in a curated pathway

Genes (30):
CBR1, CDA1, CDA2, CHS1, CHS2, CHS3, CTS1, CTS2, EMI2, GAL1, GAL10, GAL3, GAL7, GFA1, GLK1, GNA1, HXK1, HXK2, MCR1, PCM1, PGA3, PGI1, PGM1, PGM2, PMI40,
PRM15, PSA1, QRI1, SEC53, UGP1
